Organism: Mus musculus
Source: MSigDB 2026.2.Mm, GO cellular component

Members (569):
Amelx, Ndufs4, Gpc6, Mfap5, Vwc2, Dmp1, Pzp, Mmp20, Angptl6, Mfap3, Col4a3, Gpc2, Ak9, Col18a1, Fndc1, Adamts2, Vegfa, Ccn6, Igfbp4, Col6a1, Mfap2, Mmp27, Adamts7, Efemp2, Gh,
Serpinf1, Elane, Fbln2, Ahsg, Adamts12, Spon2, Clec3b, Creld1, Mmp3, Scara3, Tgm2, Bmp7, Pf4, Tgfbi, Anxa2, Cspg4, S100a10, Entpd1, Serpini2, Bmp1, Angpt4, Rbp3, Muc2, Efemp1, Adam10,
Rpsa, Itih4, Mmp23, Lgi4, Zan, Podn, Adamts17, Tnn, Emid1, Ambn, Thbs2, Fcgbpl1, Ache, Lgals3, Mmrn2, Ntn5, Chad, Ptx3, Nell2, S100a13, Apoe, Sftpd, Reg2, Igfbp2, Anxa11,
Muc5ac, Fbn2, Reg3g, Epyc, Col8a1, Kcp, Col4a1, Loxl4, Frem1, Col17a1, Adamts20, Ins1, Igfbp3, Dctn3, Lamc2, Kng1, Hpse2, Thsd4, Cask, Itgb1, Hspg2, Mepe, Sfrp1, Nell1, Plxdc2,
Bglap, Adamts6, Mmrn1, Lman1, Dcn, Nphs1, Cd151, Igsf10, Phospho1, Fgl1, Ntng1, Spock1, Angptl1, Vit, Ptprz1, Angptl7, Otogl, Adamts8, Rtbdn, Vcan, Timp3, Rspo3, Dlg1, Fbln5, Tspear,
Lama4, Tinagl1, Smoc2, Mmp19, Adamts3, Edil3, Ccn4, Serac1, Igfbp1, Prg2, Spock2, Gldn, Ptn, Anxa3, Il1rl1, Vwa1, Fbln7, Matn1, Lgals1, Gp6, Psma6, Try4, Lama2, Fibcd1, Prss3,
Wnt6, Cilp, Muc4, Col10a1, Serpina1a, Timp1, Col6a4, Lgalsl, Lad1, Rarres2, Sned1, Lamc1, Anxa5, Igfbp7, Otol1, Col25a1, Serpinh1, Vwa3a, Col6a2, Cstb, Emilin3, Adam19, Ctsz, Mmp9, Cylc1,
Hmcn2, Muc5b, Svep1, Mamdc2, Adamtsl5, Pcolce, Dpt, Hsp90aa1, Angpt1, Ang2, Hpse, Ang, Olfml2b, Tinag, Htra1, Col11a2, Lamc3, 2300002M23Rik, Col5a3, Angptl3, Lama3, Clec14a, Vwce, P3h1, Col4a6,
Slit3, Nyx, Itih2, Col22a1, Ambp, Cdcp2, Gas6, Acadm, Csnk2b, Egfl6, Serpine2, Agrn, Adamts9, Sema6d, Lgals9, Lamb1, Ntn3, Cela3b, Megf6, Fcgbp, Col16a1, Psmd10, Cpz, Gfod2, Hcfc1,
Ctsb, Glg1, Shh, Aebp1, Sod3, Angptl2, Hapln1, Bcan, Adamtsl2, Ndnf, Itgb4, Gsto1, Col27a1, Prg4, Fga, Tspan9, Angpt2, Col24a1, Ogn, Igfbp5, Adamtsl4, Col1a1, Try10, Plod3, Tsku,
Srpx2, Col4a4, Kera, Bsph1, Loxl1, Fgf1, Crispld2, Ssbp1, Sparcl1, Creld2, Bgn, Fndc8, Tnxb, Impg2, Serping1, Npnt, Col6a5, Wnt5a, Il16, Gpc1, Lgals4, Cpn2, Ctsd, Ccin, Col7a1,
Mmp25, Vwde, Fgg, Zpld1, Hapln3, Angptl4, Adamts13, Mmp13, Col9a3, Srpx, Hsd17b12, Mmp2, Cylc2, Mfap1a, Oit3, Serpina3k, Ins2, Igfals, Adamts4, Tgfb2, Ang5, Efna5, Otog, Ngly1, Vwa5b2,
Rspo2, Egflam, Sspo, Mmp16, Cst3, Egfl7, Entpd2, Insl5, P3h2, Mmp14, Adamts18, Tgfb1, Vwa3b, Vwa5b1, Fcnb, Adamts19, Tecta, Serpinf2, Itih3, Col8a2, Thbs1, Nid1, Tgm3, Sftpa1, Ang4,
Afg3l2, Sftpb, Col13a1, Col11a1, Smoc1, Prss34, Tnfrsf11b, Eln, Ang6, Wnt11, Ush2a, Alpl, Anxa4, Ccn2, Loxl3, Fbn1, Alb, Col2a1, Optc, Ovgp1, Wnt4, Serpine1, Ucma, Col9a2, Colq,
Runx1, Spp1, Wnt7a, Adamtsl1, Igf2, Col12a1, Reln, Enam, Sparc, Prss1l, Mgp, Hmcn1, Smc3, Tgm4, Mmp7, Pcolce2, Vwa2, Lama1, Matn3, Spon1, Igfbpl1, Mmp15, Mmp24, Fndc7, Ltbp2,
Megf11, Reg3b, Cela1, Nav2, Ssc5d, Ntn4, Anxa6, Plxnb2, Muc1, Itln1, Fbln1, S100a6, Dmbt1, Sbspon, Anxa9, Pxdn, Oc90, Adamts14, Nepn, Tectb, Col6a3, Nid2, Adamts1, Mmp10, Col23a1,
Ibsp, Akt1, Spag6l, Mmp21, Matn2, Mmp12, F2, Ihh, Serpinc1, Anxa7, Fmod, Calr, Adipoq, Mfge8, Fn1, Egfem1, Col5a1, Cfdp1, Thbs3, Dspp, Impg1, Lox, Hapln4, Mfap1b, Prss2,
Frem3, Slit1, Hrg, Tnfaip6, Mfap4, Postn, Mmp8, Col15a1, F13a1, Ntn1, Fgb, Pmp22, Pcsk6, Olfml2a, Fras1, Fgf9, Rspo4, Fcna, Wnt5b, Podnl1, Papln, Rell2, Col1a2, Tfip11, Col4a5,
Igfbp6, Col14a1, Grk4, Zp3, Thbs4, Lamb3, Wnt2, Vwf, Gpld1, Col28a1, Anxa1, Col4a2, Acan, Ccn1, Ecm1, Col26a1, Fgl2, S100a11, Spock3, Col3a1, Col9a1, Muc6, Colec12, Lum, Cilp2,
Ltbp1, Zp2, Ncan, Lgi3, Aspn, Timp4, Ctsc, Gpc3, Sgpp1, Spn, Rspo1, Dag1, Lama5, Plod1, Cyb5r3, Omd, Tnr, Plod2, Itga6, F3, Cthrc1, Lamb2, Kazald1, Ctsl, Ptpn23,
Amtn, Defb22, Sema3c, Chadl, Ndrg1, Megf9, Trf, Ccn5, Pkhd1l1, Plg, Lgi1, Ccbe1, Frem2, S100a3, Mmp28, Loxl2, Col5a2, Ccdc80, Ltbp3, Emilin1, Itih5, Wnt3, Igf1, Adamts15, Zp1,
Crim1, Comp, Col6a6, Adamts16, Acta2, Fam20b, Spag6, Vwa7, Mmp1b, Col20a1, Ltbp4, Ccn3, Clic3, Serpinb6a, Gpc5, Bmper, Hapln2, Tgfb3, Vwa5a, Tnc, Coch, Col19a1, Cela2a, Adamtsl3, Ecm2,
Vtn, Matn4, Serpinb1a, Lgi2, Gpc4, Timp2, Slit2, Emilin2, Adamts5, Eml4, Abi3bp, Prelp, Mmp17, Mmp11, Itih1, Plxna2, Ntng2, Adamts10, Reg1

Gene list: GOCC_EXTERNAL_ENCAPSULATING_STRUCTURE
external encapsulating structure
Exact source: GO:0030312
